Set: Poliomyelitis
Species: Homo sapiens
Database: Enrichr library Jensen DISEASES
Set type: genes associated with a disease
Resource: http://diseases.jensenlab.org/

Genes (12):
- KHSRP (KH-type splicing regulatory protein)
- MIR555 (microRNA 555)
- DPT (dermatopontin)
- MTNAP1 (mitochondrial nucleoid associated protein 1)
- CD79A (CD79a molecule)
- ARHGEF1 (Rho guanine nucleotide exchange factor 1)
- ACBD3 (acyl-CoA binding domain containing 3)
- NID1 (nidogen 1)
- PVR (PVR cell adhesion molecule)
- CD40LG (CD40 ligand)
- KLHDC10 (kelch domain containing 10)
- KANTR (KANTR integral membrane protein)
